human papillomavirus 11: curated Gene Ontology annotations
Source: UniProt-GOA
Evidence codes: EXP inferred from experiment; IDA direct assay; IPI physical interaction; ISS sequence or structural similarity

host cell cytoplasm (cellular component, GO:0030430)
- E6 (Protein E6): located in, ISS
- E4 (Protein E4): located in, ISS

host cell nucleus (cellular component, GO:0042025)
- E1 (Replication protein E1): located in, EXP PMID:15564503
- E6: located in, ISS
- P0DKA1 (Protein E8^E2C): located in, ISS
- E4: located in, ISS

host cytoskeleton (cellular component, GO:0044163)
- E2 (Regulatory protein E2): part of, IDA PMID:15020762

DNA binding (molecular function, GO:0003677)
- E1: enables, IDA PMID:7592989; enables, IDA PMID:9804845

DNA helicase activity (molecular function, GO:0003678)
- E1: enables, IDA PMID:12192057

TPR domain binding (molecular function, GO:0030911)
- E1: enables, IPI with UniProtKB:P09914 PMID:19008854

protein binding (molecular function, GO:0005515)
- E1: enables, IPI with UniProtKB:P07305 PMID:9499053
- E7 (Protein E7): enables, IPI with UniProtKB:P30153 PMID:16044149; enables, IPI with UniProtKB:P67775 PMID:16044149; enables, IPI with UniProtKB:P06400 PMID:16061792
- E6: enables, IPI with UniProtKB:Q05086 PMID:17023019; enables, IPI with UniProtKB:Q05086 PMID:22810586
- E2: enables, IPI with UniProtKB:O60885 PMID:17023018; enables, IPI with UniProtKB:O60885 PMID:22761572

bidirectional double-stranded viral DNA replication (biological process, GO:0039686)
- E1: involved in, IDA PMID:12192057

protein hexamerization (biological process, GO:0034214)
- E1: involved in, IDA PMID:12192057

viral DNA genome replication (biological process, GO:0039693)
- E1: involved in, IDA PMID:7592989
- E2: involved in, IDA PMID:7592989
